Phenotype: sensitive to potassium chloride and sodium dodecyl sulfate (part 1 of 4)
Species: Schizosaccharomyces pombe
Database: PomBase single-locus phenotype annotations
Description: A phenotype observed in the vegetative growth phase of the life cycle in which cells show increased sensitivity to a combination of potassium chloride and sodium dodecyl sulfate. Cells stop growing (and may die) at concentrations of potassium chloride and sodium dodecyl sulfate that allow wild type cells to grow.
Identifier: FYPO:0007924
Parent terms: is a increased sensitivity to chemical during vegetative growth

Genes whose perturbation gives this phenotype (1470):
- SPOM_SPBP4H10.17C: SPBP4H10.17cdelta (deletion, cell growth assay) PMID:37787768
- pgc1: pgc1delta (deletion, cell growth assay) PMID:37787768
- tcd1: tcd1delta (deletion, cell growth assay) PMID:37787768
- gsa1: gsa1delta (deletion, cell growth assay) PMID:37787768
- sgf73 (SAGA complex deubiquitinating submodule subunit Sgf73): sgf73delta (deletion, cell growth assay) PMID:37787768
- nca2 (protein Nca2): nca2delta (deletion, cell growth assay) PMID:37787768
- SPOM_SPAP27G11.12: hid3delta (deletion, cell growth assay) PMID:34984977
- mug10: mug10delta (deletion, cell growth assay) PMID:37787768
- pku70: pku70delta (deletion, cell growth assay) PMID:37787768
- csm1: csm1delta (deletion, cell growth assay) PMID:37787768
- SPOM_SPAC9.07C: SPAC9.07cdelta (deletion, cell growth assay) PMID:37787768
- ncs1: ncs1delta (deletion, cell growth assay) PMID:34984977; ncs1delta (deletion, cell growth assay) PMID:37787768
- hxk1: hxk1delta (deletion, cell growth assay) PMID:37787768
- qcr6: qcr6delta (deletion, cell growth assay) PMID:37787768
- pmt3: pmt3delta (deletion, cell growth assay) PMID:37787768
- SPOM_SPAC1039.04: SPAC1039.04delta (deletion, cell growth assay) PMID:37787768
- SPOM_SPBC17A3.06: SPBC17A3.06delta (deletion, cell growth assay) PMID:37787768
- rqh1: rqh1delta (deletion, cell growth assay) PMID:37787768
- ckb1: ckb1delta (deletion, cell growth assay) PMID:37787768
- rnc1: rnc1delta (deletion, cell growth assay) PMID:37787768
- rho4: rho4delta (deletion, cell growth assay) PMID:37787768
- slf1: slf1delta (deletion, cell growth assay) PMID:37787768
- rpl3202: rpl3202delta (deletion, cell viability assay) PMID:34984977; rpl3202delta (deletion, cell growth assay) PMID:37787768
- hob3 (BAR adaptor protein Hob3): hob3delta (deletion, cell growth assay) PMID:37787768
- nus1: nus1delta (deletion, cell growth assay) PMID:37787768
- cch1: cch1delta (deletion, cell growth assay) PMID:37787768
- rpl1101 (60S ribosomal protein uL5): rpl1101delta (deletion, cell growth assay) PMID:37787768
- spa2: spa2delta (deletion, cell growth assay) PMID:37787768
- slx4: slx4delta (deletion, cell growth assay) PMID:37787768
- SPOM_SPCC70.10: SPCC70.10delta (deletion, cell growth assay) PMID:37787768
- cti6: cti6delta (deletion, cell growth assay) PMID:37787768
- SPOM_SPBC2A9.13: SPBC2A9.13delta (deletion, cell growth assay) PMID:37787768
- cmr2: cmr2delta (deletion, cell growth assay) PMID:34984977; cmr2delta (deletion, cell growth assay) PMID:37787768
- mtq2: mtq2delta (deletion, cell growth assay) PMID:37787768
- med13: med13delta (deletion, cell growth assay) PMID:37787768
- ste24: ste24delta (deletion, cell growth assay) PMID:37787768
- vps8: vps8delta (deletion, cell growth assay) PMID:37787768
- idn1 (gluconokinase): idn1delta (deletion, cell growth assay) PMID:37787768
- sen1: sen1delta (deletion, cell growth assay) PMID:37787768
- rps2601: rps2601delta (deletion, cell growth assay) PMID:37787768
- rec7: rec7delta (deletion, cell growth assay) PMID:37787768
- wbp4: wbp4delta (deletion, cell growth assay) PMID:37787768
- arf6: arf6delta (deletion, cell growth assay) PMID:37787768
- eft201: eft201delta (deletion, cell growth assay) PMID:37787768
- rnh202: rnh202delta (deletion, cell growth assay) PMID:37787768
- ctr1 (protein ctr1): ctr1delta (deletion, cell growth assay) PMID:37787768
- spn3: spn3delta (deletion, cell growth assay) PMID:37787768
- swc2: swc2delta (deletion, cell growth assay) PMID:37787768
- lys12: lys12delta (deletion, cell growth assay) PMID:37787768
- ura2: ura2delta (deletion, cell growth assay) PMID:37787768
- hhp1: hhp1delta (deletion, cell growth assay) PMID:37787768
- rpl1102 (60S ribosomal protein uL5): rpl1102delta (deletion, cell growth assay) PMID:37787768
- trm734: trm734delta (deletion, cell growth assay) PMID:37787768
- pck1: pck1delta (deletion, cell growth assay) PMID:37787768
- bdf2: bdf2delta (deletion, cell growth assay) PMID:37787768
- SPOM_SPAC926.02: SPAC926.02delta (deletion, cell growth assay) PMID:37787768
- rga5: rga5delta (deletion, cell growth assay) PMID:37787768
- nas2: nas2delta (deletion, cell growth assay) PMID:37787768
- ymr1: ymr1delta (deletion, cell growth assay) PMID:37787768
- mmp2: mmp2delta (deletion, cell growth assay) PMID:37787768
- cox18: cox18delta (deletion, cell growth assay) PMID:37787768
- snt1: snt1delta (deletion, cell growth assay) PMID:37787768
- cho1: cho1delta (deletion, cell growth assay) PMID:37787768
- pkl1: pkl1delta (deletion, cell growth assay) PMID:37787768
- lsb6: lsb6delta (deletion, cell growth assay) PMID:37787768
- ahk1: ahk1delta (deletion, cell growth assay) PMID:37787768
- SPOM_SPCC1739.01: SPCC1739.01delta (deletion, cell growth assay) PMID:37787768
- pmk1: pmk1delta (deletion, cell growth assay) PMID:37787768
- uri1: uri1delta (deletion, cell growth assay) PMID:37787768
- SPOM_SPNCRNA.989: SPNCRNA.989delta (deletion, cell growth assay) PMID:34984977; SPNCRNA.989delta (deletion, cell viability assay) PMID:34984977
- SPOM_SPAC1399.01C: SPAC1399.01cdelta (deletion, cell growth assay) PMID:37787768
- sod22: sod22delta (deletion, cell growth assay) PMID:37787768
- swc3: swc3delta (deletion, cell growth assay) PMID:37787768
- nth1: nth1delta (deletion, cell growth assay) PMID:37787768
- cfr1: cfr1delta (deletion, cell growth assay) PMID:37787768
- cbs2: cbs2delta (deletion, cell growth assay) PMID:37787768
- pdc2: pdc2delta (deletion, cell growth assay) PMID:37787768
- cbp3: cbp3delta (deletion, cell growth assay) PMID:37787768
- ado1: ado1delta (deletion, cell growth assay) PMID:37787768
- SPOM_SPBC23G7.10C: SPBC23G7.10cdelta (deletion, cell growth assay) PMID:37787768
- gma12: gma12delta (deletion, cell growth assay) PMID:37787768
- fhl1: fhl1delta (deletion, cell growth assay) PMID:37787768
- thi4: thi4delta (deletion, cell growth assay) PMID:37787768
- chp1: chp1delta (deletion, cell growth assay) PMID:37787768
- rpl3703: rpl3703delta (deletion, cell growth assay) PMID:37787768
- abp2: abp2delta (deletion, cell growth assay) PMID:34984977; abp2delta (deletion, cell growth assay) PMID:37787768
- fim1: fim1delta (deletion, cell growth assay) PMID:37787768
- vps41: vps41delta (deletion, cell growth assay) PMID:37787768
- imp2: imp2delta (deletion, cell growth assay) PMID:37787768
- cdc73: cdc73delta (deletion, cell growth assay) PMID:37787768
- rxt2: rxt2delta (deletion, cell growth assay) PMID:37787768
- bst1: bst1delta (deletion, cell growth assay) PMID:37787768
- zrg17: zrg17delta (deletion, cell growth assay) PMID:37787768
- chl1: chl1delta (deletion, cell growth assay) PMID:37787768
- wis2: wis2delta (deletion, cell growth assay) PMID:37787768
- wsp1: wsp1delta (deletion, cell growth assay) PMID:37787768
- osh2: osh2delta (deletion, cell growth assay) PMID:37787768
- rpp102: rpp102delta (deletion, cell growth assay) PMID:37787768
- cyc3: cyc3delta (deletion, cell growth assay) PMID:37787768
- cox13: cox13delta (deletion, cell growth assay) PMID:37787768
- ace2: ace2delta (deletion, cell growth assay) PMID:37787768
- dsc3: dsc3delta (deletion, cell growth assay) PMID:37787768
- pfa5: pfa5delta (deletion, cell growth assay) PMID:37787768
- atg15: atg15delta (deletion, cell growth assay) PMID:37787768
- aim22: aim22delta (deletion, cell growth assay) PMID:37787768
- dpe1: dpe1delta (deletion, cell growth assay) PMID:37787768
- apc14: apc14delta (deletion, cell growth assay) PMID:37787768
- sym1: sym1delta (deletion, cell growth assay) PMID:37787768
- mcp4 (protein Mcp4/Mug101): mcp4delta (deletion, cell growth assay) PMID:37787768
- rax2 (cell polarity factor Rax2): rax2delta (deletion, cell growth assay) PMID:37787768
- nem1: nem1delta (deletion, cell growth assay) PMID:37787768
- prz1: prz1delta (deletion, cell growth assay) PMID:37787768
- SPOM_SPCC1235.18: SPCC1235.18delta (deletion, cell growth assay) PMID:37787768
- mrm2 (2' O-ribose methyltransferase Mrm2): mrm2delta (deletion, cell growth assay) PMID:37787768
- tup12: tup12delta (deletion, cell growth assay) PMID:37787768
- cyt2: cyt2delta (deletion, cell growth assay) PMID:37787768
- atp11: atp11delta (deletion, cell growth assay) PMID:37787768
- dms1: dms1delta (deletion, cell growth assay) PMID:37787768
- cyc2: cyc2delta (deletion, cell growth assay) PMID:37787768
- gyp3: gyp3delta (deletion, cell growth assay) PMID:37787768
- mrf1: mrf1delta (deletion, cell growth assay) PMID:37787768
- dbl8: dbl8delta (deletion, cell growth assay) PMID:37787768
- SPOM_SPAC144.17C: SPAC144.17cdelta (deletion, cell growth assay) PMID:37787768
- zrt1: zrt1delta (deletion, cell growth assay) PMID:37787768
- alg12: alg12delta (deletion, cell growth assay) PMID:37787768
- vta1: vta1delta (deletion, cell growth assay) PMID:37787768
- nup60: nup60delta (deletion, cell growth assay) PMID:37787768
- ivn1 (aminophospholipid translocase regulatory protein Ivn1): ivn1delta (deletion, cell growth assay) PMID:37787768
- sdh3: sdh3delta (deletion, cell growth assay) PMID:37787768
- ent3: ent3delta (deletion, cell growth assay) PMID:37787768
- eno101: eno101delta (deletion, cell growth assay) PMID:37787768
- rmt1: rmt1delta (deletion, cell growth assay) PMID:37787768
- pik3: pik3delta (deletion, cell growth assay) PMID:37787768
- SPOM_SPCC320.03: rgt1delta (deletion, cell growth assay) PMID:37787768
- SPOM_SPAC644.13C: yip4delta (deletion, cell growth assay) PMID:37787768
- rga7: rga7delta (deletion, cell growth assay) PMID:37787768
- npr2: npr2delta (deletion, cell growth assay) PMID:37787768
- SPOM_SPBC530.11C: SPBC530.11cdelta (deletion, cell growth assay) PMID:37787768
- SPOM_SPAC926.06C: SPAC926.06cdelta (deletion, cell growth assay) PMID:37787768
- mde2: mde2delta (deletion, cell growth assay) PMID:37787768
- rpp201: rpp201delta (deletion, cell growth assay) PMID:37787768
- gid10: gid10delta (deletion, cell growth assay) PMID:37787768
- vps10: vps10delta (deletion, cell growth assay) PMID:37787768
- mtg1: mtg1delta (deletion, cell growth assay) PMID:37787768
- SPOM_SPBC1773.12: SPBC1773.12delta (deletion, cell growth assay) PMID:37787768
- nmt1: nmt1delta (deletion, cell growth assay) PMID:37787768
- ngg1 (SAGA complex subunit Ngg1/Ada3): ngg1delta (deletion, cell growth assay) PMID:37787768
- cpc2: cpc2delta (deletion, cell growth assay) PMID:37787768
- bot1: bot1delta (deletion, cell growth assay) PMID:37787768
- pcy1: pcy1delta (deletion, cell growth assay) PMID:37787768
- dnt1: dnt1delta (deletion, cell growth assay) PMID:37787768
- mam4: mam4delta (deletion, cell growth assay) PMID:37787768
- cwf20: cwf20delta (deletion, cell growth assay) PMID:37787768
- gto1: gto1delta (deletion, cell growth assay) PMID:37787768
- med6: med6delta (deletion, cell growth assay) PMID:37787768
- SPOM_SPAC9G1.08C: phi1delta (deletion, cell growth assay) PMID:37787768
- naa50: naa50delta (deletion, cell growth assay) PMID:37787768
- alt1: alt1delta (deletion, cell growth assay) PMID:37787768
- SPOM_SPBC36.11: SPBC36.11delta (deletion, cell growth assay) PMID:37787768
- myp2: myp2delta (deletion, cell growth assay) PMID:37787768
- pre6: pre6delta (deletion, cell growth assay) PMID:37787768
- erg28: erg28delta (deletion, cell growth assay) PMID:37787768
- psl1: psl1delta (deletion, cell growth assay) PMID:37787768
- SPOM_SPAC8F11.08C: SPAC8F11.08cdelta (deletion, cell growth assay) PMID:37787768
- spc2: spc2delta (deletion, cell growth assay) PMID:37787768
- rpl2702: rpl2702delta (deletion, cell growth assay) PMID:37787768
- vps17: vps17delta (deletion, cell growth assay) PMID:37787768
- clp1: clp1delta (deletion, cell growth assay) PMID:37787768
- mug147: mug147delta (deletion, cell growth assay) PMID:37787768
- meu10: meu10delta (deletion, cell growth assay) PMID:37787768
- fhn1: fhn1delta (deletion, cell growth assay) PMID:37787768
- dsc4: dsc4delta (deletion, cell growth assay) PMID:37787768
- oca8: oca8delta (deletion, cell growth assay) PMID:37787768
- rbd4: rbd4delta (deletion, cell growth assay) PMID:37787768
- mef2: gfm2delta (deletion, cell growth assay) PMID:37787768
- rps3001: rps3001delta (deletion, cell growth assay) PMID:37787768
- spn4: spn4delta (deletion, cell growth assay) PMID:37787768
- pfd5: pfd5delta (deletion, cell growth assay) PMID:37787768
- atg24: atg24delta (deletion, cell growth assay) PMID:37787768
- pex1: pex1delta (deletion, cell growth assay) PMID:37787768
- sro7: sro7delta (deletion, cell growth assay) PMID:37787768
- atp12: atp12delta (deletion, cell growth assay) PMID:37787768
- mtd1: mtd1delta (deletion, cell growth assay) PMID:37787768
- eca39: eca39delta (deletion, cell growth assay) PMID:37787768
- msc1: msc1delta (deletion, cell growth assay) PMID:37787768
- ccc2: ccc2delta (deletion, cell growth assay) PMID:37787768
- rav2 (RAVE complex subunit Rav2): rav2delta (deletion, cell growth assay) PMID:37787768
- rpl1201: rpl1201delta (deletion, cell growth assay) PMID:37787768
- hom6: hom6delta (deletion, cell growth assay) PMID:37787768
- nif1: nif1delta (deletion, cell growth assay) PMID:37787768
- atp16: atp16delta (deletion, cell growth assay) PMID:37787768
- pef1: pef1delta (deletion, cell viability assay) PMID:34984977; pef1delta (deletion, cell growth assay) PMID:37787768
- grn1: grn1delta (deletion, cell growth assay) PMID:37787768
- osh42: osh42delta (deletion, cell growth assay) PMID:37787768
- irc6: irc6delta (deletion, cell growth assay) PMID:37787768
- sin1: sin1delta (deletion, cell growth assay) PMID:37787768
- ecm33: ecm33delta (deletion, cell growth assay) PMID:37787768
- ltc1: ltc1delta (deletion, cell growth assay) PMID:37787768
- duf89: duf89delta (deletion, cell growth assay) PMID:37787768
- mti2 (translation initiation factor IF-2Mt): mti2delta (deletion, cell growth assay) PMID:37787768
- puf5: puf5delta (deletion, cell growth assay) PMID:37787768
- mug161: mug161delta (deletion, cell growth assay) PMID:34984977; mug161delta (deletion, cell growth assay) PMID:37787768
- vps11: vps11delta (deletion, cell growth assay) PMID:37787768
- swr1 (Swr1 complex histone chaperone module subunit, SNF2 family ATP-dependent chromatin remodeller Swr1): swr1delta (deletion, cell growth assay) PMID:37787768
- SPOM_SPAC227.17C (uncharacterized protein): rea1delta (deletion, cell growth assay) PMID:34984977; rea1delta (deletion, cell viability assay) PMID:34984977; rea1delta (deletion, cell growth assay) PMID:37787768
- arp8: arp8delta (deletion, cell growth assay) PMID:37787768
- SPOM_SPCC18.10: SPCC18.10delta (deletion, cell growth assay) PMID:37787768
- emp70: emp70delta (deletion, cell growth assay) PMID:37787768
- atp3: atp3delta (deletion, cell growth assay) PMID:37787768
- ski2: ski2delta (deletion, cell growth assay) PMID:37787768
- nog2: nog2delta (deletion, cell growth assay) PMID:37787768
- pnk1: pnk1delta (deletion, cell growth assay) PMID:37787768
- phx1: phx1delta (deletion, cell growth assay) PMID:37787768
- btb3: btb3delta (deletion, cell growth assay) PMID:37787768
- ifh1: crf1delta (deletion, cell growth assay) PMID:37787768
- SPOM_SPAC2E1P3.01: SPAC2E1P3.01delta (deletion, cell growth assay) PMID:37787768
- SPOM_SPBC18E5.10: SPBC18E5.10delta (deletion, cell viability assay) PMID:34984977
- rpn10 (proteasome regulatory particle base subunit RPN10): rpn10delta (deletion, cell growth assay) PMID:37787768
- rpm2: rpm2delta (deletion, cell growth assay) PMID:37787768
- SPOM_SPCC4G3.03: SPCC4G3.03delta (deletion, cell growth assay) PMID:37787768
- vts1: vts1delta (deletion, cell growth assay) PMID:37787768
- kex1: kex1delta (deletion, cell growth assay) PMID:37787768
- mod5: mod5delta (deletion, cell growth assay) PMID:37787768
- SPOM_SPBC16H5.08C: SPBC16H5.08cdelta (deletion, cell growth assay) PMID:37787768
- SPOM_SPCC645.12C: SPCC645.12cdelta (deletion, cell growth assay) PMID:37787768
- svp26: svp26delta (deletion, cell growth assay) PMID:37787768
- tma20: tma20delta (deletion, cell growth assay) PMID:37787768
- mug103: mug103delta (deletion, cell growth assay) PMID:37787768
- hst4: hst4delta (deletion, cell growth assay) PMID:37787768
- ssr4: ssr4delta (deletion, cell growth assay) PMID:37787768
- dip1: dip1delta (deletion, cell growth assay) PMID:37787768
- rpa34: rpa34delta (deletion, cell growth assay) PMID:37787768
- rps1002: rps1002delta (deletion, cell growth assay) PMID:37787768
- dip5 (amino acid transporter Dip5): dip5delta (deletion, cell growth assay) PMID:37787768
- puf6: puf6delta (deletion, cell growth assay) PMID:37787768
- pgl1: pgl1delta (deletion, cell growth assay) PMID:37787768
- ani1: ani1delta (deletion, cell growth assay) PMID:37787768
- ubp16: ubp16delta (deletion, cell growth assay) PMID:37787768
- chp2 (heterochromatin (HP1) family chromodomain protein Chp2): chp2delta (deletion, cell growth assay) PMID:37787768
- dph5: dph5delta (deletion, cell growth assay) PMID:37787768
- toe3: toe3delta (deletion, cell growth assay) PMID:37787768
- adh1 (alcohol dehydrogenase Adh1): adh1delta (deletion, cell growth assay) PMID:37787768
- ade8: ade8delta (deletion, cell growth assay) PMID:37787768
- lsm8 (U6 snRNP-associated protein Lsm8): lsm8delta (deletion, cell growth assay) PMID:37787768
- lsc2: lsc2delta (deletion, cell growth assay) PMID:37787768
- plt1: plt1delta (deletion, cell growth assay) PMID:37787768
- spa1: spa1delta (deletion, cell growth assay) PMID:37787768
- srb11: srb11delta (deletion, cell growth assay) PMID:37787768
- erd2: erd2delta (deletion, cell growth assay) PMID:37787768
- mug16: mug16delta (deletion, cell growth assay) PMID:37787768
- SPOM_SPBP23A10.17: SPBP23A10.17delta (deletion, cell growth assay) PMID:37787768
- wos2: wos2delta (deletion, cell growth assay) PMID:37787768
- mag2: mag2delta (deletion, cell growth assay) PMID:37787768
- SPOM_SPCC757.13: SPCC757.13delta (deletion, cell growth assay) PMID:37787768
- ptf2: ptf2delta (deletion, cell growth assay) PMID:37787768
- SPOM_SPAC513.04: SPAC513.04delta (deletion, cell growth assay) PMID:37787768
- bdc1: bdc1delta (deletion, cell growth assay) PMID:37787768
- rpa12: rpa12delta (deletion, cell growth assay) PMID:37787768
- mrh5: mrh5delta (deletion, cell growth assay) PMID:37787768
- amk2: amk2delta (deletion, cell growth assay) PMID:37787768
- ppk26: pan302delta (deletion, cell growth assay) PMID:37787768
- SPOM_SPAC18G6.13: eas1delta (deletion, cell growth assay) PMID:37787768
- did2: did2delta (deletion, cell growth assay) PMID:37787768
- mas5: mas5delta (deletion, cell growth assay) PMID:37787768
- met10: met10delta (deletion, cell growth assay) PMID:37787768
- snz1: snz1delta (deletion, cell growth assay) PMID:37787768
- rps2802: rps2802delta (deletion, cell growth assay) PMID:37787768
- ade2: ade2delta (deletion, cell growth assay) PMID:37787768
- zip3: zip3delta (deletion, cell growth assay) PMID:37787768
- vps60: vps60delta (deletion, cell growth assay) PMID:37787768
- rsc1: rsc1delta (deletion, cell growth assay) PMID:37787768
- ptl1: ptl1delta (deletion, cell growth assay) PMID:37787768
- mce1: mce1delta (deletion, cell growth assay) PMID:37787768
- atp7 (F0-ATPase subunit D): atp7delta (deletion, cell growth assay) PMID:37787768
- aga1: aga1delta (deletion, cell growth assay) PMID:37787768
- elf1: elf1delta (deletion, cell growth assay) PMID:37787768
- aly2: aly2delta (deletion, cell growth assay) PMID:37787768
- vps45: vps45delta (deletion, cell growth assay) PMID:37787768
- erp5: erp5delta (deletion, cell growth assay) PMID:37787768
- naa30: naa30delta (deletion, cell growth assay) PMID:37787768
- lin1: lin1delta (deletion, cell growth assay) PMID:37787768
- pof3: pof3delta (deletion, cell growth assay) PMID:37787768
- exo1: exo1delta (deletion, cell growth assay) PMID:37787768
- alg9: alg9delta (deletion, cell growth assay) PMID:37787768
- SPOM_SPAC16E8.13: SPAC16E8.13delta (deletion, cell growth assay) PMID:37787768
- alg3: alg3delta (deletion, cell growth assay) PMID:37787768
- tif308: tif308delta (deletion, cell viability assay) PMID:34984977
- erm1: erm1delta (deletion, cell viability assay) PMID:34984977; erm1delta (deletion, cell growth assay) PMID:37787768
- img2: img2delta (deletion, cell growth assay) PMID:37787768
- cue1: cue1delta (deletion, cell growth assay) PMID:37787768
- his6: his6delta (deletion, cell growth assay) PMID:37787768
- alg6: alg6delta (deletion, cell growth assay) PMID:37787768
- SPOM_SPBC83.16C: SPBC83.16cdelta (deletion, cell growth assay) PMID:37787768
- imt3: imt3delta (deletion, cell growth assay) PMID:37787768
- cit1: cit1delta (deletion, cell growth assay) PMID:37787768
- rsa3 (ribosome assembly protein Rsa3): rsa3delta (deletion, cell growth assay) PMID:37787768
- map3: map3delta (deletion, cell growth assay) PMID:37787768
- ubp14: ubp14delta (deletion, cell growth assay) PMID:37787768
- uvi15: uvi15delta (deletion, cell growth assay) PMID:34984977
- pex14: pex14delta (deletion, cell growth assay) PMID:37787768
- dad2: dad2delta (deletion, cell viability assay) PMID:34984977; dad2delta (deletion, cell growth assay) PMID:37787768
- hsp3103: hsp3103delta (deletion, cell growth assay) PMID:37787768
- caf1: caf1delta (deletion, cell growth assay) PMID:37787768
- spo7 (ArfGEF Spo7): spo7delta (deletion, cell growth assay) PMID:37787768
- svf1: svf1delta (deletion, cell growth assay) PMID:37787768
- SPOM_SPCC584.16C: SPCC584.16cdelta (deletion, cell growth assay) PMID:37787768
- lys1: lys1delta (deletion, cell growth assay) PMID:37787768
- SPOM_SPCC1020.13C: SPCC1020.13cdelta (deletion, cell growth assay) PMID:37787768
- tif452: tif452delta (deletion, cell growth assay) PMID:37787768
- mug165: mug165delta (deletion, cell growth assay) PMID:37787768
- bxi1: bxi1delta (deletion, cell growth assay) PMID:37787768
- cps3: cps3delta (deletion, cell growth assay) PMID:37787768
- smp4: smp4delta (deletion, cell growth assay) PMID:37787768
- dph2: dph2delta (deletion, cell growth assay) PMID:37787768
- rpl3002: rpl3002delta (deletion, cell growth assay) PMID:37787768
- SPOM_SPAC6F6.13C: SPAC6F6.13cdelta (deletion, cell growth assay) PMID:37787768
- SPOM_SPAC25B8.10: SPAC25B8.10delta (deletion, cell growth assay) PMID:37787768
- vps25: vps25delta (deletion, cell growth assay) PMID:37787768
- apq12: apq12delta (deletion, cell growth assay) PMID:37787768
- rip1: rip1delta (deletion, cell growth assay) PMID:37787768
- tma23: tma23delta (deletion, cell growth assay) PMID:37787768
- ltc2: ltc2delta (deletion, cell growth assay) PMID:37787768
- ppk38: ppk38delta (deletion, cell growth assay) PMID:37787768
- exg1: exg1delta (deletion, cell growth assay) PMID:37787768
- hit1: hit1delta (deletion, cell growth assay) PMID:37787768
- myo51: myo51delta (deletion, cell growth assay) PMID:37787768
- pdp2: pdp2delta (deletion, cell growth assay) PMID:37787768
- SPOM_SPNCRNA.941: SPNCRNA.236delta145-922 (partial_nucleotide_deletion, cell growth assay) PMID:34984977
- mto2: mto2delta (deletion, cell growth assay) PMID:37787768
- rpl6 (60S ribosomal protein eL6): rpl6delta (deletion, cell growth assay) PMID:37787768
- SPOM_SPAC17A5.19: SPAC17A5.19delta (deletion, cell growth assay) PMID:37787768
- dss1: dss1delta (deletion, cell growth assay) PMID:37787768
- ogm1: ogm1delta (deletion, cell growth assay) PMID:37787768
- mug113: mug113delta (deletion, cell growth assay) PMID:37787768
- sor1: sor1delta (deletion, cell growth assay) PMID:37787768
- sdu1: sdu1delta (deletion, cell growth assay) PMID:37787768
- lat1: lat1delta (deletion, cell growth assay) PMID:37787768
- bgs2: bgs2delta (deletion, cell growth assay) PMID:37787768
- trm112: trm112delta (deletion, cell growth assay) PMID:37787768
- rsa1: rsa1delta (deletion, cell growth assay) PMID:37787768
- clr3: clr3delta (deletion, cell growth assay) PMID:37787768
- SPOM_SPAC1952.06C: SPAC1952.06cdelta (deletion, cell growth assay) PMID:37787768
- asp1: asp1delta (deletion, cell growth assay) PMID:37787768
- SPOM_SPCC777.06C: SPCC777.06cdelta (deletion, cell growth assay) PMID:37787768
- atf1: atf1delta (deletion, cell growth assay) PMID:37787768
- set2: set2delta (deletion, cell growth assay) PMID:37787768
- swi3: swi3delta (deletion, cell growth assay) PMID:37787768
- ctu1: ctu1delta (deletion, cell growth assay) PMID:37787768
- pma2: pma2delta (deletion, cell growth assay) PMID:37787768
- rpl3602: rpl3602delta (deletion, cell growth assay) PMID:37787768
- npp106: npp106delta (deletion, cell growth assay) PMID:37787768
- mug65 (spore wall assembly protein): spo73delta (deletion, cell growth assay) PMID:37787768
- yar1: yar1delta (deletion, cell growth assay) PMID:37787768
- met8: met8delta (deletion, cell growth assay) PMID:37787768
- dph1 (diphthamide biosynthesis protein Dph1): dph1delta (deletion, cell growth assay) PMID:37787768
- php5: php5delta (deletion, cell viability assay) PMID:34984977; php5delta (deletion, cell growth assay) PMID:37787768
- ptc1 (serine/threonine protein phosphatase PP2C catalytic subunit Ptc1): ptc1delta (deletion, cell growth assay) PMID:37787768
- flx1: flx1delta (deletion, cell growth assay) PMID:37787768
- cqd1: cqd1delta (deletion, cell growth assay) PMID:34984977
- ctu2: ctu2delta (deletion, cell growth assay) PMID:37787768
- SPOM_SPCC895.08C: SPCC895.08cdelta (deletion, cell growth assay) PMID:37787768
- but1: but1delta (deletion, cell growth assay) PMID:37787768
- pgt1 (plasma membrane glutathione transmembrane transporter Pgt1): pgt1delta (deletion, cell growth assay) PMID:37787768
- SPOM_SPAC683.03: SPAC683.03delta (deletion, cell growth assay) PMID:37787768
- sfp47: sfp47delta (deletion, cell growth assay) PMID:37787768
- phb1: phb1delta (deletion, cell growth assay) PMID:37787768
- omh3 (alpha-1,2-mannosyltransferase Omh3): omh3delta (deletion, cell growth assay) PMID:37787768
- emp46: emp43delta (deletion, cell growth assay) PMID:37787768
- fkh2 (DNA-binding forkhead transcription factor Fkh2): fkh2delta (deletion, cell growth assay) PMID:37787768
- grx3: grx3delta (deletion, cell growth assay) PMID:37787768
- psd3: psd3delta (deletion, cell growth assay) PMID:37787768
- alg10: alg10delta (deletion, cell growth assay) PMID:37787768
- ypt7 (GTPase Ypt7): ypt7delta (deletion, cell growth assay) PMID:37787768
